Gene list: InlA-mediated Entry Of Listeria Monocytogenes Into Host Cells
Species: Homo sapiens
Database: Enrichr library Reactome Pathways 2024
Set type: genes taking part in a curated pathway
Resource: https://reactome.org/download-data

Genes (10):
CBLL1, CDH1, CTNNB1, CTNND1, INLA, RPS27A, SRC, UBA52, UBB, UBC
